Organism: Homo sapiens
Source: ChEA3 tissue library, adipose
Content: genes co-expressed with the factor in samples of this tissue

Co-expressed genes (300):
MTCL2, ERC1, ZNF609, ZNF142, LARP1, PTPN14, ANKRD11, PRPF8, CREB3L2, EP300, CREBBP, SRCAP, PCNT, HCFC1, PEAK1, FAM193A, TMEM131, SPEN, CDC42BPA, NCOA6, ZMIZ1, ZFHX4, SMCR8, PROSER3, EP400,
CLASP1, CBX5, PCDHGB7, CDC42BPB, POM121, ZNF618, MAVS, HTT, LRCH3, SUPT6H, YLPM1, EIF4G3, AC090094.1, POM121C, BRPF3, BAZ1B, RP11-274B21.1, MAML3, SMC1A, HUWE1, ATXN2, DLG5, KMT2A, KAT6B, ABI2,
FOXK1, GPATCH8, AC141586.5, TCF20, GLG1, NFIC, HECTD4, VPS13B, BPTF, SCAF4, MAP1B, SPECC1L, AUTS2, ZNF407, BOD1L1, AAK1, BRD4, CLIP1, SAMD4B, RNF216, CDK12, PRRC2C, NF1, ARHGEF11, MEF2D,
HIPK2, NFIX, GIGYF2, MBD5, CNOT4, PRDM2, ZFP64, TMEM106A, FBXL18, SEC16A, ALMS1, KMT2D, SAP130, ORAI2, HIVEP1, STXBP1, HERC2, SETD5, CHD6, HYPK, KANSL1, CLEC16A, IGF1R, USP42, C2CD3,
SIN3A, ASH1L, WIPF2, WNK1, QSER1, SMARCC1, TRRAP, GATAD2B, NBR2, PCDHB13, RP11-325O24.5, RUNX1T1, SPDYE16, MRNIP, ANKRD17, RAI1, MAP4, ADCY1, ADGRA2, LRRFIP1P1, SSH1, DPYSL2, NACC2, RBFOX2, SRRM2,
KCTD1, RILPL1, R3HDM1, AC063976.7, IGF2R, PCDHGA6, PRRC2B, ZHX3, RGP1, KLF3P1, MAML2, AC073333.1, FBXL20, ZNF423, BTBD7, FOXRED2, BCAS4, TUT4, TENM4, KMT2C, BCL9L, FBXL7, PPP1R10, RPS2P44, CEP104,
RPAP2, GJC1, BLOC1S6, ALG11, TTC28, KAT6A, KLHDC7B, CPLANE1, ZNF592, PATE4, CBFA2T2, SLC24A2, SFT2D2, PPARD, BRD10, CDK5RAP2, KIAA1328, ZNF746, BCORL1, KMT2E, BDP1, DYNC1H1, GOSR1, RP11-157G21.2, SYNRG,
KLC1, DST, UBR4, PCDHGA5, ERCC6, NPAS2, DOCK1, HNRNPUL1, SLC9A1, XYLB, NBPF9, FAM120B, ZNF827, NHS, TPR, DPY19L2P2, PHF21A, TECPR2, SGPL1, ZSCAN25, NIPBL, C2orf81, KIF1B, POLR1G, TCAF2,
ABCC1, EPG5, ARHGEF9, MED1, ST3GAL2, ZHX2, NCOR2, MIPOL1, PEX26, MED14, TNRC18, ZCCHC14, SP2, CBL, NIN, ICE1, FTO, MACF1, RP11-309L24.6, FARP1, MTF1, NOPCHAP1, PRRC2A, SART3, SMG6,
CYP3A5, TAF3, RASEF, TMEM45A, RP11-162G10.1, CCDC142, AFF3, FNDC3B, NUP214, ZER1, AL023875.1, RSF1, DAB2, HIVEP2, MGAT5, NRDE2, MTRFR, ZNF587, PCDHGC4, ARID1A, ATF5, SEC14L6, ARHGEF5, AGAP1, EPS15L1,
ZNF623, PGM5P2, NEO1, RNF214, DCDC2B, ZNF318, AC007256.5, TP53BP1, PCDHGA2, KCNRG, GAB2, RP1-76C18.1, GOLGB1, YEATS2, POLR2A, NEDD4, SH3RF3, FAM227A, CYB5R5, PHACTR4, MYCBP2, TBC1D8B, ZNF532, ZNF713, ZNF236,
PI4KA, ANKRD36BP2, KIRREL1, BCAS3, GOLGA3, UBE3B, C4BPB, BNC2, CRMP1, MAP2K7, ZFYVE26, SPINK9, RP11-188C12.2, UTRN, OFD1P17, TLN1, CLCN2, UNC5B, ZFP42, TICAM1, AC008072.1, FAM106A, PLEKHM1, TRIB3, DIDO1

Transcription factor: ARHGAP35 (Rho GTPase activating protein 35)
